PFOCR Pathway Figure Associations 2023
Organism: Homo sapiens
Source: Harmonizome

ACAD9, CD36, CPT2 (PMC2946543__F1; The mitochondrial fatty acid beta-oxidation pathway (Pathway Figure Optical Character Recognition, ))
CA1, GCA, PNN (PMC3055447__F4; A schematic diagram of pyramidal cells (triangular) and GABAergic interneurons (square) within the trisynaptic pathway of the hippocampus (Pathway Figure Optical Character Recognition, ))
CAV1, PC, RAC1, TH (PMC2891946__F7; Crosstalks between EPCR, PAR-1, S1P1, and Tie2 (Pathway Figure Optical Character Recognition, ))
HPD, NHS, PC (PMC2597805__S12; Completion of the lipid II synthesis (Pathway Figure Optical Character Recognition, ))
ATR, ATRIP, PCNA, RAD18 (PMC2663399__F5; DNA Damage Tolerance: When It's OK to Make Mistakes (Pathway Figure Optical Character Recognition, ))
CASP3, CASP6, CASP7, FADD (PMC2430411__F2; Mechanisms by which docosahexaenoic acid and related fatty acids reduce colon cancer risk and inflammatory disorders of the intestine (Pathway Figure Optical Character Recognition, ))
ASCL1, DBH, GATA3, HAND2, SMAD4, TH (PMC2761108__F8; Roles of BMP signaling pathways during SNS development (Pathway Figure Optical Character Recognition, ))
BCL2, CTLA4, FOXO3, SOD2 (PMC3021368__F5; Foxo3 controls DCs functions (Pathway Figure Optical Character Recognition, ))
GSK3B, ILK, PDK1, PDK2 (PMC2894844__F7; Schematic drawing of Akt/GSK-3B/tau signaling (Pathway Figure Optical Character Recognition, ))
CRKL, JUN, MAX (PMC3179275__F4a; Integrative computational biology for cancer research (Pathway Figure Optical Character Recognition, ))
AHR, ARNT, CYP1A1 (PMC3144625__F1; Aryl hydrocarbon receptor signaling pathway (Pathway Figure Optical Character Recognition, ))
COCH, GNE, NANS (PMC2770326__F4; Pathway options for sialic acid glycoengineering (Pathway Figure Optical Character Recognition, ))
TRAF2, TRAF3, ZFP91 (PMC3193406__F3; NIK stabilization as a mechanism of non-canonical NFKB signaling (Pathway Figure Optical Character Recognition, ))
INS, OAS1, RNASEL, TLR3 (PMC2771153__F9; Schematic presentation of a model of induction of beta cell apoptosis during viral infections (Pathway Figure Optical Character Recognition, ))
CFTR, IRF1, JAK1, STAT1, TYR (PMC2793058__F10; IFNG signaling pathway in retinal pigment epithelium (Pathway Figure Optical Character Recognition, ))
BRAF, MTOR, PDK1 (PMC2826554__F1; Beta-AR-dependent translation initiation (Pathway Figure Optical Character Recognition, ))
ATM, ATR, BRCA2, RHO, XPA, XPC (PMC3075645__F8; DNA damage-triggered activation of SAPK/JNK at late times following cisplatin treatment (Pathway Figure Optical Character Recognition, ))
CPD, ERCC1, PCNA, TF, XPA, XPC (PMC2288663__F6; Nucleotide excision repair pathway (Pathway Figure Optical Character Recognition, ))
CDK1, CDK2, CDK4, CDK6, MDM2, PTEN (PMC2696318__F6; ROLES OF THE RAF/MEK/ERK PATHWAY IN CELL GROWTH, MALIGNANT TRANSFORMATION AND DRUG RESISTANCE (Pathway Figure Optical Character Recognition, ))
RHEB, RPS6, TSC1, TSC2 (PMC3099033__F9; Early activation of mTORC1 signalling in response to mechanical overload is independent of phosphoinositide 3-kinase/Akt signalling (Pathway Figure Optical Character Recognition, ))
COIL, KEAP1, NBR1 (PMC3170851__F2; The Multifaceted Roles of Autophagy In Tumors--Implications For Breast Cancer (Pathway Figure Optical Character Recognition, ))
CD14, CDC42, LBP, SYK, TEC, TLR4 (PMC2697619__F5; Proposed signaling pathways by which the Tec kinases regulate JNK activation, actin polymerization, and cytokine expression in LPS-stimulated neutrophils (Pathway Figure Optical Character Recognition, ))
CXCL12, CXCR4, PDK1, PI3 (PMC1553197__F8; Model of CISK-mediated inhibition of CXCR4 sorting and degradation (Pathway Figure Optical Character Recognition, ))
ACE, ACE2, AR, ATR, DAP, REN (PMC2719108__F2; Schematic representation of the renin angiotensin system (Pathway Figure Optical Character Recognition, ))
BAX, SRC, SYK (PMC2173020__F1; Cross-talk between growth factors and integrins in endothelial cells (Pathway Figure Optical Character Recognition, ))
BID, FADD, FAS (PMC2713319__F1; Apoptosis and Epithelial Injury in the Lungs (Pathway Figure Optical Character Recognition, ))
SMAD2, SMAD3, SMAD4, SMAD7, TGFBR1 (PMC2796203__F2; Targeting the Transforming Growth FactorB Signaling Pathway in Human Cancer (Pathway Figure Optical Character Recognition, ))
BARD1, BRCA1, SCAP (PMC3229193__F2; Model for transcriptional-3'-end processing alternatives during the DNA damage response (DDR) (Pathway Figure Optical Character Recognition, ))
CFTR, NPC1, NPC2 (PMC3192251__F2; NPC and CF converge on multiple intracellular trafficking pathways (Pathway Figure Optical Character Recognition, ))
GLI1, GLI2, SHH, SMO (PMC1839891__F1; Systems biology by the rules: hybrid intelligent systems for pathway modeling and discovery (Pathway Figure Optical Character Recognition, ))
